# 19833826-Table2

Organism: Homo sapiens
Source: Harmonizome dataset GeneSigDB Published Gene Signatures
Set type: PubMedID
Association: gene-PubMedID associations by PubMedID of publication reporting gene signature
Measurement: association by data aggregation

Genes (30):
- ACTR10 (actin related protein 10)
- AP3D1 (adaptor related protein complex 3 subunit delta 1)
- ARG2 (arginase 2)
- ARPC2 (actin related protein 2/3 complex subunit 2)
- CHCHD2 (coiled-coil-helix-coiled-coil-helix domain containing 2)
- CLIP1 (CAP-Gly domain containing linker protein 1)
- CSNK1A1 (casein kinase 1 alpha 1)
- CYB561D2 (cytochrome b561 family member D2)
- ELOA (elongin A)
- FOXQ1 (forkhead box Q1)
- FTSJ1 (FtsJ RNA 2'-O-methyltransferase 1)
- HEBP2 (heme binding protein 2)
- INO80 (INO80 complex ATPase subunit)
- LRRC9 (leucine rich repeat containing 9)
- MAT2B (methionine adenosyltransferase 2 non-catalytic beta subunit)
- MBTPS1 (membrane bound transcription factor peptidase, site 1)
- MMUT (methylmalonyl-CoA mutase)
- MOSPD3 (motile sperm domain containing 3)
- MRPL44 (mitochondrial ribosomal protein L44)
- MUS81 (MUS81 structure-specific endonuclease subunit)
- MYO1E (myosin IE)
- NDUFC1 (NADH:ubiquinone oxidoreductase subunit C1)
- OPTN (optineurin)
- RMI1 (RecQ mediated genome instability 1)
- RNF103 (ring finger protein 103)
- SDF2 (stromal cell derived factor 2)
- SLC37A2 (solute carrier family 37 member 2)
- SNAP29 (synaptosome associated protein 29)
- VEGFB (vascular endothelial growth factor B)
- ZNG1B (Zn regulated GTPase metalloprotein activator 1B)

Study: PMID:19833826
Link: http://genesigdb.org/genesigdb/signaturedetail.jsp?signatureId=19833826-Table2
